Organism: Homo sapiens
Source: Enrichr library Orphanet Augmented 2021
Set type: genes associated with a disease
Resource: http://www.orphadata.org/

Genes (101):
A2ML1, ABCA12, ADGRF4, ANXA8, ANXA8L1, ATP12A, BNC1, C6orf132, CALML3, CALML5, CDH3, CERS3, CLCA2, COL17A1, COL4A6, CRCT1, CTSV, DMKN, DSC2, DSC3, DSG1, DSG2, DSG3, DSP, DUOXA1,
FAT2, FGFBP1, FOXN1, GJB3, GJB4, GJB5, GPR87, GRHL3, GSDMC, HES2, IL20RB, INAVA, IVL, KLK10, KLK13, KLK5, KLK7, KLK8, KRT14, KRT15, KRT16, KRT16P3, KRT16P6, KRT17, KRT5,
KRT6A, KRT6B, KRT6C, KRT78, KRTDAP, LAMC2, LCE1B, LCE1C, LCE3D, LCE3E, LGALS7, LGALS7B, LIPK, LPAR3, LY6D, NCCRP1, NECTIN4, NIPAL1, NTF4, PARD6G, PERP, PGLYRP3, PGLYRP4, PKP1, PLA2G4E,
PNLIPRP3, RHOV, RNASE7, S100A2, S100A7, SACK1B, SACK1C, SCEL, SERPINB13, SERPINB3, SERPINB4, SERPINB5, SFN, SPINK5, SPRR1A, SPRR1B, SPRR2A, SPRR2D, SPRR2E, SPRR2G, SPRR4, TMPRSS11F, TNS4, TP63, TRIM29,
WFDC5

Gene set: Hereditary hypotrichosis with recurrent skin vesicles ORPHA:217407
